Organism: Caenorhabditis elegans
Source: WormEnrichr library Coexpression Predicted GO Biological Process 2018
Set type: genes predicted for the term from their co-expression with genes already linked to it

Genes (200):
dpy-17 ssl-1 spc-1 hsp-3 dys-1 apa-2 chd-3 nurf-1 dpy-27 vab-10 tam-1 fmi-1 egl-46 unc-73 syd-1 set-26 unc-34 sea-2 F47G4.4 wnk-1 kpc-1 vab-3 gei-4 cst-2 mel-11
sec-16A.2 vps-50 col-99 atgp-1 unc-70 sma-1 cfi-1 unc-84 F14B4.1 hmp-1 nab-1 unc-6 alg-2 sor-1 let-526 mab-20 spat-3 let-418 sqt-3 tol-1 dgn-1 lin-66 rho-1 cls-3 nsy-1
ajm-1 csk-1 ceh-6 hbl-1 sop-2 grdn-1 bug-1 gck-4 sma-9 ptp-3 ldb-1 col-76 unc-51 eya-1 sup-26 atg-2 sup-37 madd-2 sfa-1 pqn-80 lam-1 afd-1 ten-1 kal-1 famh-161
rbc-1 sam-10 che-2 plx-2 ebp-1 pdi-2 B0198.3 lin-17 ddr-1 tln-1 ced-11 aex-3 epi-1 dep-1 atf-2 atg-9 mtm-3 slo-1 zoo-1 klp-20 mep-1 zfp-1 ebax-1 cbp-1 syg-2
src-1 cam-1 mapk-15 ccep-290 plx-1 hmr-1 lrp-2 clec-78 sdn-1 hst-3.2 sax-3 cht-1 vav-1 dpy-22 mig-15 epg-7 daf-19 coh-1 daf-1 git-1 pag-3 syd-2 Y67D8C.9 jmjd-3.1 dpy-23
cfz-2 col-121 ptrn-1 cpt-1 egl-30 hlb-1 twk-11 pbrm-1 gap-2 unc-44 ttx-1 rpm-1 unc-33 lgl-1 ceh-20 gex-2 zag-1 cdc-25.2 gpb-1 mec-8 jac-1 lrch-1 vab-1 cdh-3 pros-1
lit-1 aat-3 dlg-1 sdc-3 let-711 lrk-1 efn-4 let-413 nono-1 mig-10 top-2 daf-3 unc-40 lad-2 syg-1 crb-1 egl-27 cdh-4 pop-1 zfh-2 shn-1 elks-1 mrck-1 toca-1 ceh-44
lin-59 pha-4 unc-5 pkn-1 tub-2 pat-3 unc-2 cnt-2 snf-1 cwn-1 tbc-13 snx-27 snrp-200 lam-2 alg-1 sax-7 che-3 unc-53 R09E10.5 mbk-2 set-16 rhgf-2 magi-1 myrf-2 abl-1

Gene set: regulation of cellular component movement (GO:0051270)
